GO term: U5 snRNA 3'-end processing
Species: Xenopus tropicalis
Database: Gene Ontology annotations
Description: Any process involved in forming the mature 3' end of a U5 snRNA molecule.
Identifier: GO:0034476
Synonyms: U5 snRNA 3' end processing
Parent terms: is a snRNA 3'-end processing
Aspect: biological process
Evidence codes: IBA biological aspect of ancestor

Genes annotated directly (3):
- exosc7 (exosome component 7): involved in, IBA
- exosc8 (exosome component 8): involved in, IBA
- exosc9 (exosome component 9): involved in, IBA
